# Alpha-defensins

Organism: Homo sapiens
Source: Harmonizome dataset Reactome Pathways 2024
Set type: pathway
Association: protein-pathway associations from curated pathways
Measurement: association by literature curation

Genes (10):
ART1, CD4, DEFA1, DEFA3, DEFA4, DEFA5, DEFA6, LOC124904439, PRSS2, PRSS3

Link: https://reactome.org/PathwayBrowser/#/R-HSA-1462054
